# Propionate iModulon

Organism: Escherichia coli K-12 MG1655
Source: iModulonDB, dataset precise1k
Method: independent component analysis of an RNA expression compendium
Expression variance explained: 0.42%

Member genes:
- prpB (b0331): 2-methylisocitrate lyase [Carbohydrate transport and metabolism]
- prpC (b0333): 2-methylcitrate synthase [Energy production and conversion]
- prpD (b0334): 2-methylcitrate dehydratase [Function unknown]
- prpE (b0335): propionyl-CoA synthetase [Lipid transport and metabolism]

Regulator: PrpR and RpoN and Cra and Crp
Function: Propionate catabolism; 2-methylcitric acid cycle
Category: Uncharacterized
Overlap with the known regulon: precision 100%, recall 100%
